Troyer syndrome
Homo sapiens, Rat Genome Database disease ontology annotations

A hereditary spastic paraplegia that is characterized by spasticity of the leg muscles, progressive muscle weakness, paraplegia, muscle wasting in the hands and feet (distal amyotrophy), small stature, developmental delay, learning disorders, speech difficulties (dysarthria), and mood swings, and has material basis in a mutation of the SPG20 gene.

Identifier: DOID:0050886
Synonyms: autosomal recessive spastic paraplegia 20; autosomal recessive spastic paraplegia Troyer type; autosomal recessive spastic paraplegia type 20; childhood-onset spastic paraparesis with distal muscle wasting; Cross-McKusick syndrome; hereditary spastic paraplegia 20
Parent terms: is a autosomal recessive disease; is a hereditary spastic paraplegia
Evidence codes: EXP inferred from experiment; IAGP association of genotype and phenotype; ISS sequence or structural similarity

Genes annotated directly (1):
- SPART (spartin): EXP from CTD; IAGP from ClinVar; IAGP from OMIM; 6 more
